embryonic/larval visceral muscle
Drosophila melanogaster, FlyBase phenotype annotations (phenotypic class, or the anatomical structure affected)

Genes whose perturbation gives this phenotype (1):
- mys (myospheroid): mys<11> PMID:15469969
